Organism: Rattus norvegicus
Source: Gene Ontology annotations
Aspect: biological process
Evidence codes: ISO sequence orthology

Genes annotated directly (3):
- Dixdc1 (DIX domain containing 1): involved in, ISO
- Pou3f3 (POU class 3 homeobox 3): acts upstream of or within, ISO
- Pou3f2 (POU class 3 homeobox 2): acts upstream of or within, ISO

Further genes annotated to more specific terms (3):
- Dct (dopachrome tautomerase)
- Fgfr2 (fibroblast growth factor receptor 2)
- Fgfr1 (Fibroblast growth factor receptor 1)

GO term: forebrain ventricular zone progenitor cell division
The mitotic division of a basal progenitor giving rise to two neurons.
Identifier: GO:0021869
Parent terms: is a cell division; part of cell proliferation in forebrain
Child terms with annotated genes: ventricular zone neuroblast division (3)
